Set: ectodermal
Species: Homo sapiens
Database: Harmonizome dataset GeneRIF Biological Term Annotations
Set type: biological term
Association: gene-biological term associations from literature-supported statements describing functions of genes
Measurement: association by literature curation

Genes (41):
AIRE, AXIN2, CDH3, CHUK, CYBB, DLX3, DSP, EDA, EDA2R, EDAR, EDARADD, GJB2, GJB6, GRHL2, HOXC13, HRAS, IKBKG, IRF6, ITGA6, KRT14, KRT74, KRT85, MAP3K7, MIR125B1, NCF1,
NECTIN4, NFKB1, NOTCH1, ORAI1, PERP, PKP1, POU5F1, SOX2, STIM1, TAB2, TGFB1, TP63, TRAF3, TRAF6, WNT10A, WNT3
